mitral valve development
Rattus norvegicus, Gene Ontology annotations

The progression of the mitral valve over time, from its formation to the mature structure.

Identifier: GO:0003174
Parent terms: is a atrioventricular valve development
Child terms with annotated genes: mitral valve morphogenesis (14)
Aspect: biological process
Evidence codes: IEA electronic annotation; ISO sequence orthology

Genes annotated directly (3):
- Gja5 (gap junction protein, alpha 5): involved in, IEA; ISO
- Lix1l (limb and CNS expressed 1 like): acts upstream of or within, ISO
- Dchs1 (dachsous cadherin-related 1): acts upstream of or within, ISO

Further genes annotated to more specific terms (13):
Bmpr1a, Zfpm2, Zfpm1, Notch1, Bmpr2, Adamts19, Acvr1, Naglu, Sox4, Smad6, Efna1, Twist1, Axin2
